Phenotype: Longitudinal vaginal septum
Species: Homo sapiens
Database: Human Phenotype Ontology gene annotations
Description: The presence of a longitudinal vaginal septum, thereby creating a vaginal duplication.
Identifier: HP:0008740
Synonyms: Vertical vaginal septum
Parent terms: is a Septate vagina

Genes with this phenotype in their diseases (1):
- HOXA13 (homeobox A13): hand-foot-genital syndrome (OMIM:140000, 3/3)
